Set: hsa-miR-590-5p
Species: Homo sapiens
Database: Enrichr library TargetScan microRNA 2017
Set type: predicted targets of a microRNA
Resource: http://www.targetscan.org/

Genes (1898):
ZNF185, SHISA9, TMEM164, TENM1, REPS1, JADE1, PLAAT5, ARHGEF37, SLC39A9, SNTB2, ID4, ANKRD46, HNRNPK, FAM120AOS, FREM2, CD164, STPG4, CABP4, VAPA, BRD1, ASB4, H2BC18, VEZF1, CHMP1B, BTG2,
FHDC1, HSPA13, BCL7A, RAB15, GBP6, MAP2K3, CHL1, MATR3, BARX2, MATN2, SOX5, SH3RF1, CTDSPL, AP1AR, MINDY2, VPS53, ENAH, CYP19A1, APPL1, FOXN2, CYP3A5, ZBTB24, UBE2D1, STEAP2, DESI2,
UBN2, ZCCHC3, PURB, IGF2BP1, RNF6, LTBP1, KLF8, RFX3, SPIN1, RSAD2, MSL3, ADTRP, CDC25A, ZBTB47, CASK, CTXN2, SNTB1, DRAM2, KLB, TATDN3, ELF2, GLIPR1, MBTD1, HSD17B13, ZNF568,
KLK2, PDE3A, USP30, IRAK1BP1, SAMD9, ADAM19, PTPN9, PTAR1, ZNF367, MSH2, SERP1, UBE2D3, NFIA, LPIN2, LPIN1, TOR1AIP2, SEC22C, FGF12, ARMCX5-GPRASP2, PTPRU, SLC6A20, ING3, C17orf107, CCDC85A, CTR9,
CBR4, ABCA1, TBC1D17, DNAJB9, LITAF, AP4E1, ERG, CSRNP3, MED12L, RBM27, GOLGA4, TK2, GNAO1, ZNF493, SLC39A14, ZNF200, SRPK1, PRXL2A, ANKRD36B, CPEB3, RASSF8, EGLN1, GRIA3, SGTB, CATSPERE,
BNIP2, MEAK7, RIMKLA, MRPS10, FZD6, CHUK, FAM199X, EVI2A, BNC2, ALX4, INA, ABHD2, KNOP1, PGCKA1, PAFAH1B1, VGLL2, ATRN, WSB1, NECAB1, INSR, SLC7A1, CCDC50, LRRC55, ABHD12B, TBC1D13,
FHIP2A, ALS2, OR7D2, CHD7, CREBL2, SCML2, SGIP1, CAMKMT, PRTFDC1, RECK, ATXN7L1, FMR1, DAXX, GOLGB1, E2F3, BAG4, IL1B, HPS5, ZNF737, SOX9, CTAGE1, KCTD12, PRP4K, RNF182, MAGI2,
MIEF1, B3GALNT1, PHLDA1, ATP2B4, C1orf216, ZNF519, ARMC10, PLXNC1, DICER1, TMEM260, MED28, MESD, CACNA1C, MAP3K2, GINS1, COL6A6, CAB39L, PHLDB1, WASF2, NFASC, CD209, ZNF20, REPS2, MTUS2, LETM1,
PPP1CC, NEK1, HBS1L, DIP2B, REDIC1, DENND1B, AMER1, PI15, BICRAL, LRAT, FBXL17, POGLUT1, PKP1, SEC22A, EDRF1, SOCS6, GRIN3A, CFH, THSD7A, LAMA4, SSTR2, TRDMT1, PRKAA1, DIRAS2, GMNC,
AADAT, DYNLT3, TNFSF15, EMB, CADM2, NDOR1, TRERF1, ZFPM2, ZNF680, CLIP4, PLN, AFF2, CLCN5, OTUD7B, INTS3, FAHD1, BLMH, EIF4EBP2, PDZD2, FAM107B, ANO5, LAX1, BOC, COPS4, ADPRM,
TPRG1, CXCL10, RAP1GDS1, RANBP3L, ZNF461, FGF7, ZNF280D, CAB39, MAPRE1, COL12A1, FGD6, SYT15, EXTL3, DUT, FDXACB1, ST6GAL1, TRAPPC8, MID2, MSR1, RDH11, MS4A6A, MCTP2, GTPBP1, ZNF705A, PITHD1,
MPRIP, ENDOD1, MID1IP1, LOX, MEF2C, SP1, PRKG1, ERBB4, GNG2, IL2RA, CNTFR, ZNF678, TIMP3, FAM133A, TRIM9, LIFR, CASP8, STK24, SERINC5, DMD, SOCS4, FOXO1, SNED1, PEAK1, CFAP300,
AKIRIN1, BRIP1, LCOR, BCLAF1, PTGER3, FXN, ARHGEF26, NKAIN1, C8orf33, FUBP1, VASH2, VDAC1, ZNF217, TASOR2, BNC1, RAB11A, MBNL1, NUDT13, BCAT1, TRPA1, TFDP3, NAP1L5, SPEF2, TTF2, GABRA4,
YOD1, PVR, COMMD8, PLEKHA1, WIPF2, CDK6, DIPK2A, ST8SIA1, P4HA1, TSNAX, PHF20, CALD1, GASK1B, FERMT2, MYH11, TENT4A, TRIM25, PAPOLG, PGM1, GRPEL2, SKA2, PKHD1, SPRED1, ACBD5, LAT2,
LYST, NFX1, AGER, TOPORS, GPRASP3, SLC10A7, NBEA, RAB3GAP2, ZNF84, MYLK3, WEE2, HNMT, UHMK1, MEGF9, INPP4A, ZNF438, GLIPR1L2, DAZ2, ASPN, SOX17, TSTD2, DPYSL2, C5orf47, KBTBD6, PDCD6,
DSG1, ST8SIA3, POM121C, ARID4A, DNAJA2, RNF32, TRMT6, TNRC6C, LRRC3B, PLPP6, SASH1, ACVR2A, NETO2, MTAP, MARK4, SLCO4C1, PATE2, PITPNA, HPGD, NFAT5, ERCC4, DUSP5, UTRN, SLC38A1, POU2F1,
SLC39A8, MTPN, GFPT1, ASB6, SLC35F5, PTBP3, CBX5, GPAM, ZNF300, GLCCI1, SH2D4B, CCNG1, NMNAT1, SLC24A4, BCL2, WWC2, RAB5B, BRCC3, PSG8, CFAP97, TNFRSF10D, RAPGEF5, AFG2B, GPR34, KHDC1L,
PER2, ACVR2B, CEP97, RESF1, TAF1, TYW3, ARHGEF12, UNC13A, RAB27B, ZFP14, SEPTIN10, TIAM1, RSL1D1, RIMBP2, KCNJ13, ZNF709, ZNF518A, NOS1AP, UTP25, CTSV, PTPDC1, MARCHF6, GDAP2, YAP1, APOBEC3D,
SNAP29, MICU3, LRRIQ3, TGFBR2, AZI2, DIPK1C, TLCD4, COL4A1, SATB1, CDS1, CNKSR2, MBTPS2, NXPH3, DDX55, SRSF3, ANKS1B, FAT3, COQ10B, RET, PNRC2, CCDC14, PRRC1, TNRC6B, TMEM106B, RTF1,
SCUBE2, CD36, VCF1, MYCBP, CCSAP, AP3M1, RTP1, RBBP4, RPS23, STK4, PIGK, CSN1S1, HOOK3, DCTN4, B3GAT2, CRTC1, PPP1CB, FAM135B, CREB5, CREBRF, MICALL1, SPRY1, CCSER1, JPH1, HDAC9,
KCNQ3, LDAH, STN1, CYP4V2, ITIH5, NUP42, RUNDC1, SUZ12, TAGAP, ADAT2, SLC25A4, GAPT, MXD1, MBNL3, SPTLC2, PALM2AKAP2, VTA1, TC2N, ZBTB2, B3GNT3, METTL3, SETBP1, LUM, NIN, CFLAR,
RADX, GP5, FUBP3, FIGN, IPO5, HBP1, TMPRSS11BNL, PPAT, FBN1, RPL15, DLGAP2, PTGIS, GANC, ZNF566, LCA5, KLHL24, GIPC3, AADACL4, LEMD3, ESYT2, MARS2, HIC2, PLCB1, PM20D2, KCTD18,
BRMS1L, PRPF40A, LIN7C, RAB6C, CDK2AP1, TRIM2, KDM1B, MYOCD, SERF1A, PANK3, PARVA, PAG1, SMCO3, ECI2, LTN1, SELENOI, DNASE1L1, SGCB, GOLGA3, DENND10, BCL11B, AVPR1B, SFMBT1, GPR12, PDK3,
KCNK2, SAV1, AAK1, ZNF208, TDRD6, NDST1, MRI1, KRT80, PABPC5, HELZ, ASB5, FBXL2, FMN1, NFIB, CLIC2, FAM156B, FGD4, AK2, SLC2A1, SMOC1, BDH2, PFKFB2, UBA6, ARNT2, TSHZ3,
PRPF39, RBM17, SCD5, ALDH9A1, PRRG1, IL1RAP, GCC2, WWTR1, ANXA1, AASDHPPT, HMGCLL1, ZFTA, PHC3, MIA3, ASAP2, SP3, RBM22, GAB1, TLCD5, KLF12, ARMCX3, ZNF74, TPRG1L, NAA16, ANGPTL5,
EIF5, NSD3, RFFL, SMAD7, LIMS4, SBSPON, RBMS1, TBC1D30, RPRD1A, CBFB, THBS2, NAA30, ARCN1, GFOD1, UQCRB, PURA, PELI1, PDAP1, XKR8, ATP9A, FMNL3, TTC9, FAF2, KLF3, VGLL3,
CLDN1, DDX17, TAB3, PAIP2B, LATS1, MRM2, LTV1, INTS6, UTS2B, LPGAT1, GK5, SUSD6, CFAP184, TFDP1, CALN1, SALL3, TRMT10B, RAB36, STK3, RNASE4, FCRLA, AKAP6, SLC22A15, PDGFD, NIPSNAP2,
HTR1F, XKR5, KPNA4, RAPH1, ZXDA, CAST, KCNMB2, ZBTB38, MCMDC2, NCAPG, EPM2A, SYT14, POU4F1, CAMTA1, PRICKLE2, TBC1D2, SEC63, APBB2, KLF6, FAM168B, MED21, RPRD2, DTX3L, FCGR3B, MACROD2,
RTKN2, LRRC8B, BTK, NRSN1, DCUN1D3, ZNF471, GOPC, RIOK1, ZBTB41, CCDC121, THPO, HLA-DPB1, DKK2, CGN, SLC6A14, MED13, SMC1B, ATP11B, AIF1L, ALG9, SGO1, WWP1, RGS1, IFFO2, NEURL1B,
CHST4, CD1A, UST, RPL31, NXT2, NUFIP2, FOXN3, ZNF705D, ADCY2, MRAP2, PTGFRN, SLITRK1, RAD51B, KLHDC7A, POT1, TENT5A, KLK10, CORO1C, TPM1, PIGX, AFTPH, TOP2A, RNF157, SORL1, IGFBP3,
DCUN1D5, HS6ST3, PTP4A2, MCU, ANXA4, C14orf119, ACVR1C, MON2, TSHZ1, SPON1, FGF18, THBS1, MORC4, RNF111, OXNAD1, ZNF326, PAN3, ATXN7L3B, BTG1, CYBRD1, GUCY1A1, SRSF1, RTL8B, SAMD5, UBR2,
NALCN, NPAS3, BTBD3, GGCX, PARP8, RELCH, ANKFY1, MAPK1IP1L, THRB, ATP6V1C1, DLGAP1, LRRC57, FHIP1A, SPTY2D1, CCSER2, IL12A, PRIMA1, CD160, DDHD2, ENPP4, S100A10, AKAP5, ARHGEF7, PATE4, PGM3,
STRN, SLC13A3, PIKFYVE, TRPM6, SLC1A4, CFHR1, MGAT4A, CILP, LIMA1, CCR7, PRDX3, THAP5, SV2B, ZFP36L2, CLTRN, DDAH1, ENPP1, THBS3, ITPRID2, ASF1A, MS4A2, COG6, ERI1, CEACAM8, ZC2HC1A,
DCLK3, ZNF189, HSDL2, DCAF10, IKZF2, TSPYL4, RASGRP1, LRRC19, RBM15B, ARHGAP19, N4BP2L1, DLG2, SLC2A12, ZFP1, FSCB, ACAT1, S100A7A, ARHGAP31, ACVRL1, POLR3B, C1orf226, MCM10, SF3B3, TDP2, DNAH14,
DNAJC18, WDR3, CD69, SKAP1, STYK1, OLFM3, SAMD8, PLEKHA8, TRMT5, NPAP1, BBS12, SPTSSB, JAG1, TP63, NCAPD3, NEGR1, PRRG4, POM121, BMPR2, ZNF662, PHF14, BOLL, CALCB, VWA8, CORO2A,
TRIM13, KBTBD4, NOVA1, ACTR6, SERPINI1, DCAF11, P2RY13, DNAJC16, ZNF483, ANO3, STXBP5L, SMC1A, ICE2, ZDHHC17, ABHD4, ZNF329, FBXO46, POLR1D, PPM1L, GRHL2, CFAP44, GCNT2, SETDB2, ZNF641, MBP,
RMND5A, FKBP5, CD300E, TGFBI, SFRP5, PLP1, ADGRG2, DMAC2, WNK3, G2E3, AGGF1, FMO2, ATRNL1, H6PD, PIF1, XCL1, NFATC2IP, DEPDC1, YAF2, PHF20L1, SPRY2, NCOA2, KDM5B, CADM1, MOSMO,
DLX2, NME9, SLC12A6, ODR4, PFKM, RAB1A, RNF185, SLC2A4RG, GPKOW, DAZL, OSBPL6, WDR5B, ZNF592, RBPJ, EFNA2, NPL, USP24, RAD21, CLEC5A, MBOAT7, NSL1, LANCL3, SESTD1, ZDHHC2, TENT5C,
LAMP2, NRCAM, TAT, ZNF10, DSG3, PCGF5, ALX1, LYZL2, TRIM67, NAV1, CCT5, PCSK6, SETD6, STK36, HNRNPU, STK38L, MAP3K21, HS3ST4, CA1, ATP5MC3, ARL1, PHF6, PPFIA4, PLEKHG4B, NPTN,
SAP18, RGPD4, GRIK3, PKNOX1, ZNF41, SNX19, USP28, MEGF11, DCLK1, TGM4, LCLAT1, SMAP2, GRIN2A, SDHC, KMT5A, SSR1, KAT6A, UBE2NL, ADGRF5, MIB1, DNAJC6, THBD, MAPK1, KLHL42, RCCD1,
NUDT19, IGF2BP3, RPAP3, ATF7, FGF2, PLEKHG7, RBM33, NHS, STXBP5, CMC4, BTBD7, TMEM39A, TRUB1, ESR1, SLC26A2, DTWD2, TULP4, CCDC142, CAPN2, CLCN4, PLA2R1, DMRTC1B, RASGRP3, GLIS2, NDUFAF5,
GID4, ABI2, GNG12, NR2C2, GARRE1, SNRPD3, SLC16A10, NELL2, SLC5A5, CCL1, KCNT2, GRSF1, MOB4, PPARA, DGKE, RAD51D, NIPAL2, STAT3, HMGB3, CCDC9B, SLC18A2, UTP15, XPNPEP3, SCP2, PLLP,
PROSER1, MRPL30, ITGB3, HOXB13, GABRB2, BTN3A3, ETNK1, FBXO11, CACNA1E, SPICE1, KLHL14, ZNHIT6, OGT, MALT1, FOXP2, ACOT13, CAPRIN1, CYBC1, UBE2K, SASS6, SRI, GNB4, JMJD6, LPP, LIN28B,
SAA2, ZMYM2, MYO5B, SCN8A, PDE4B, TAF5, KCNA1, CRYBG2, IRF2BPL, NPPB, ZSWIM6, NSUN2, RASA4, SEPTIN2, SCN9A, ZBTB21, ZNF654, ATXN3, PGAM1, PCDH18, TSPAN2, CCDC141, CBX4, CCR5, IPO9,
FDX1, FNIP2, FUT9, LINC02694, HAX1, H2BC12, ZGRF1, CLSTN2, AMBN, SEC62, HECW1, SCRN1, LRRTM2, LANCL1, LMO3, NR3C1, RAVER2, ZNF100, ADGRE2, HEPACAM, LONRF2, PELI2, DAZ4, VIM, BCL11A,
PLEKHA2, KCNK10, DNAJB14, TMEM179, RBCK1, GOLM2, ARHGAP24, PHIP, BACH1, TBX2, KLHL15, KLHL8, PRR14L, WDR55, UGT3A1, RBM41, HMGCR, MEIS1, ATM, MTMR6, CLIC5, MCC, SOS2, CAVIN2, PPP1R3A,
PIWIL4, NT5E, PRKCE, LIX1, CNTN3, RDX, CRIM1, UBASH3B, NAA38, LARP1B, CCER1, LYRM2, SETD1B, UNC80, PRKAB2, DCAF5, APOLD1, TMSB4Y, PIP4P2, DSC2, PCDH19, DCAF4L2, ST6GALNAC1, TRIP11, ELL2,
GPD2, LYZL1, SLC1A1, DMAC1, ZNF587, RTL10, ALDH1A1, PTPN20, MYBL1, RALGAPA1, SLC35F6, SPRY4, PARD3B, MTMR12, KBTBD7, TRPM7, SMG1, SHE, EPHA4, RAB22A, MTMR2, MAVS, SOX7, RIOK2, PITX2,
EML6, ADGRE5, GALNT12, ZBTB39, SNX30, ELMOD1, EGR3, FANCI, MCTS1, SLC2A11, PPP1R3B, MEF2A, CDH19, PPP1R16B, TRIM29, TMEM237, ZPLD1, ANKRD49, ARIH2, FRS2, DAG1, EHF, RHOB, CEACAM5, COL13A1,
ABAT, MAST4, COX18, DDX52, KIAA0825, OSBPL10, ITPR2, C4orf33, SAMD10, CDK18, DAZAP2, KLHDC10, CUX1, EMCN, ASTN2, ITGB8, HECTD1, VPS26A, TRAF6, CELF5, CHIC1, TEX12, CDHR3, PPP1R3D, LRPAP1,
ATP1B4, ELOVL4, SNCAIP, ZNF814, TPK1, C3AR1, SAR1A, EPB41L4A, TM4SF18, OCIAD1, ROBO2, TENM4, BPNT2, DAZ1, HOMER1, ERP44, TMEM63A, THTPA, SLC25A31, TRIM33, CCN1, PIGN, GBA3, ATP13A4, CTSB,
UAP1L1, HSD17B4, FGF14, SLMAP, C8orf44-SGK3, PRMT2, PAQR5, ARFRP1, PERP, GCLM, FAXC, RBFOX1, CCDC3, XPO4, LRRTM3, ITGB1BP1, IL17RD, DISC1, GRIA4, NCOR1, ENTPD7, PCBP1, GPD1L, FAM20B, ARMC8,
LUZP4, GABRG1, HERPUD2, PTCH1, CLTC, SIKE1, CD47, NUBPL, C17orf75, MDGA2, ARL11, MIPOL1, EFR3A, LMBR1, MATCAP2, AGPAT5, GPRASP2, LCORL, ZNF576, ZNF445, RETSAT, MACO1, ZFYVE16, PDLIM5, TIMCC,
ZNF449, BEST3, CXCL5, PIK3R1, LGR6, FBXL22, ARMCX5, BMP3, PLEKHG2, ZNF621, FOXK1, TIE1, FOXP1, PJA2, TBX1, MCTP1, ZDHHC3, MBLAC2, SNRK, TOMM6, RPS6KA3, AKR1C2, PPIF, GNE, CHRNB1,
SH3TC2, RBFOX2, GP9, ATOH7, BRWD1, STAG2, ZNF708, GPR107, WDR33, CFTR, TRIM59, SOBP, ZNF839, ZNF704, FSD1L, NFAM1, MAP10, GATAD2B, RBMS3, TGFBR3, BMP8A, SLC22A23, USP47, ATP5IF1, ARHGEF39,
RNASEL, C11orf87, CHCHD4, GLS, DVL3, HECW2, SEC14L5, STK35, TMEM184C, IGHMBP2, RAB6A, AGO2, PRKAA2, RYBP, SPAG11B, PREPL, HOXA9, PPP4R4, RGS7BP, FOXR2, SPART, GLUL, DUSP10, APAF1, VSNL1,
TRAPPC13, IGDCC4, DCAF7, PSG4, SGK3, SNX29, MAPDA, DCC, TLR4, SLC5A7, DTHD1, MRPL49, RNF2, SERTAD2, CRTAM, EIF1AX, VHL, KIF6, P3H2, RSBN1, SSPN, SLC2A13, PKIB, LPA, COX15,
VCL, REEP1, LINC03122, TNKS, NEDD4, ITGAM, WDR72, CTSC, BRD10, THAP6, COL4A4, SMIM8, SC5D, TMLHE, RFX4, DMRTC1, LRRC2, H3-3B, FEM1C, STK33, SLC30A10, ABCC9, FAM3C, COX20, RSRC2,
EPG5, SMARCD1, CACNG1, SMIM14, AKAP7, RALGPS2, XRN1, RNF180, SPOCK1, ST3GAL6, GXYLT1, MKNK2, PHACTR2, GEN1, DLG1, EMP2, ZNF211, SLC71A1, SOX2, LIMS3, ATAD2B, OTULIN, FAM156A, MAN1A2, GTF2H5,
HS2ST1, ABCD3, KCNA3, HIBCH, GTF2I, SREK1IP1, C2orf68, DDX1, ZNF431, PTPRT, LINC01465, CEP57L1, TXNL4A, FGF1, POPDC1, ONECUT2, CCDC170, CCL20, BID, RCAN2, GPATCH8, PBRM1, UBXN10, HAP1, PTCHD1,
GRM1, LRRC31, GUCA1B, GRK3, B3GNT5, FYB1, MMP16, GPR180, COQ9, RPS6KA5, SCARB2, CENPP, KHDC1, BHMT2, CPT2, AGO4, CCBE1, SPDYA, RGS10, TMED7, MAPK10, BBS9, CLEC2D, MAMLD1, ANKRD33B,
KL, KCNJ10, HS3ST5, ZNF365, PCDH10, CRYZL1, WNT5A, METTL21A, SESN1, GREM2, APH1B, GPCPD1, TAF8, IPO11, PALS1, MTHFSD, REEP5, CLLU1, GSTM3, KIAA1549, PTPN14, RNF103, ARPP19, WDR26, DGKB,
TNFRSF11B, TGFB2, FASTKD2, UBR3, MRPS25, ATP10B, ST8SIA4, UQCRQ, NLRC5, MFAP3L, PRRX1, ARL4D, NEK11, BBIP1, MYT1L, ZNF527, GDF5, UBE2D2, BTBD9, CLDN8, FNBP1, LYRM7, MOAP1, CLHC1, ELOVL7,
SYT13, SEMA3A, RASSF6, RASA1, NTF3, RAB11FIP2, TNS1, EFNA1, TENT4B, BRWD3, TLR6, PLAA, TNFRSF10B, TBL1XR1, MED9, SIRAL1, PYROXD1, PTGR3, TMCO1, SLC5A3, ASCL1, MKRN1, TET1, OSR1, GLDN,
FOXO3, PDIK1L, PID1, UBE4A, MYEF2, CCDC93, ACKR4, SEMA3G, RBFA, MSX1, GABRG2, NRIP1, YEATS4, USP53, EXPH5, CSTB, HIPK2, YTHDC1, CCDC77, RASAL2, MYCL, MAP3K8, LYPD6, GBP5, KLHL1,
PRH2, CDK5RAP1, TBC1D4, MOXD1, FCHO2, ATXN10, ASCC3, TMEM163, ATPAF1, SLFNL1, FAM177B, PKD2, GLYR1, C7, SP100, SCAF11, NRL, GIMAP1-GIMAP5, BRD2, CASR, CNTN2, DDIT4L, LRP6, XKR6, ARHGAP32,
PHLDB2, TMEM33, TLK2, ESM1, FGFRL1, CASTOR1, ANKMY2, SERPINA5, OR8J1, TMEM167A, GIMAP5, FRMD3, STK40, BMPR1B, SERPINB5, RFPL4B, IL6ST, SEZ6L, AIRIM, PSRC1, LZTFL1, SPATA18, TNS3, CIRSR, CASKIN1,
MBD1, HGSNAT, RPL36A, PFN2, RUNDC3B, NTRK2, CYP27B1, SIRT5, ZNF609, HYCC2, CNBP, CLNS1A, CCND2, EIF2S1, NEK7, MTRF1, CDIP1, HDAC2, SHC3, SEMA5A, FANCM, ADAMTS3, EHD1, ZRANB1, RAD51AP1,
C22orf23, MTDH, CCDC34, FAM53C, PTPRB, PIH1D2, RTN4, DAZ3, DUSP8, SLC7A6, FGL2, EPM2AIP1, CNOT6, RPA2, GNRHR, PRR5L, RIT1, DIAPH2, EPB41L5, REST, TMCC1, SRL, UGT2B17, TESK2, TNPO1,
SLC8A3, NAA50, ITGA2, PDCD4, GPC4, ZNF35, DNMT3B, SOCS5, MYO6, CMBL, JMY, KANSL3, NOP14, USO1, ZYG11B, MEDAG, CEP68, LSM3, KLHL4, ABCD2, EP400, NDFIP2, PLAG1, SUMF1, UGT2B15,
ZNF805, PUS10, DPP10, SPPL3, BAHD1, PCBP2, CD80, KATNAL1, SMARCE1, CTCF, HAS3, TRAPPC2, MSTN, CCL22, TSPO, DLG5, PPP3CA, FBXO28, KLHL27, SCAI, DUSP16, LRRC66, NUDT16, CNOT8, SACM1L,
CUBN, TMED10, ADAM22, SOX6, SET, SLC31A1, CERK, VRK3, ILDR2, RNF38, PGRMC2, APOBEC4, CDH6, KBTBD8, KLF9, ADARB1, CXCR5, OLR1, TGFBR1, BBS7, CENPQ, KCNK3, PIK3R4, TMEM68, GPR65,
PTPRG, SUV39H2, CLSPN, VPS36, GRAMD2B, PDE6A, ETV1, AKAP12, FAM13A, RERG, NKIRAS1, IRAK3, STUM, CLEC4A, ADNP, CEACAM7, LEPR, MSL1, TSC1, IL9, KLF5, SH3GLB1, SECISBP2L, MARCHF5, TRAK1,
RCOR3, SLC17A5, RABIF, PPFIA2, DZIP1, KRIT1, DOK6, KDM7A, MRPL9, MAOA, TXLNG, ZBTB8A, MAP3K1, XAGE2, GBP1, MKX, ICA1L, RAPGEF6, FASLG, RAP2B, ADAM9, SPATA6L, BNIP5, KCNH2, ALG10B,
SERF1B, GTPBP10, ZBED10P, COX19, OPN5, KDM4C, CFAP418, OSBPL3, HS3ST1, MRPL17, FCGBP, ARMCX1, MAGEH1, DNAJB12, ORC4, VPS52, CFL2, ATP10D, SETX, SLC9A6, IL6R, SKI, HMGCS2, TMEM132E-DT, RHD,
ADPGK, CD84, ATP11A, TRAM1, TP53BP2, ALPP, SMURF2, NR2C1, OXTR, TNFAIP3, PDE8B, ANKRD37, JADE3, XK, SYNPO2, CDCA8, CRACD, GLRA2, HNF4A, B4GALT5, POTEM, AGFG1, DNM1L
